Curated gene-disease associations, DisGeNET
Organism: Homo sapiens

CILIARY DYSKINESIA, PRIMARY, 19: LRRC6
CILIARY DYSKINESIA, PRIMARY, 2 (disorder): DNAAF3
CILIARY DYSKINESIA, PRIMARY, 20: CCDC114
CILIARY DYSKINESIA, PRIMARY, 21: DRC1
CILIARY DYSKINESIA, PRIMARY, 22: ZMYND10
CILIARY DYSKINESIA, PRIMARY, 23: ARMC4
CILIARY DYSKINESIA, PRIMARY, 24: RSPH1
CILIARY DYSKINESIA, PRIMARY, 25: DNAAF4
CILIARY DYSKINESIA, PRIMARY, 26: CFAP298
CILIARY DYSKINESIA, PRIMARY, 27: CCDC65
CILIARY DYSKINESIA, PRIMARY, 28: SPAG1
CILIARY DYSKINESIA, PRIMARY, 29: CCNO
CILIARY DYSKINESIA, PRIMARY, 3: DNAH5
CILIARY DYSKINESIA, PRIMARY, 30: CCDC151
CILIARY DYSKINESIA, PRIMARY, 32: RSPH3
CILIARY DYSKINESIA, PRIMARY, 33: GAS8
CILIARY DYSKINESIA, PRIMARY, 34: DNAJB13
CILIARY DYSKINESIA, PRIMARY, 35: TTC25
CILIARY DYSKINESIA, PRIMARY, 36, X-LINKED: PIH1D3
CILIARY DYSKINESIA, PRIMARY, 37: DNAH1
CILIARY DYSKINESIA, PRIMARY, 38: CFAP300
CILIARY DYSKINESIA, PRIMARY, 39: LRRC56
CILIARY DYSKINESIA, PRIMARY, 40: DNAH9
CILIARY DYSKINESIA, PRIMARY, 6: NME8
CILIARY DYSKINESIA, PRIMARY, 7 (disorder): DNAH11
CILIARY DYSKINESIA, PRIMARY, 9: DNAI2
CITRULLINEMIA, TYPE II, NEONATAL-ONSET: SLC25A13
CK syndrome: NSDHL
CLAPO Syndrome: PIK3CA
CLEFT PALATE, PSYCHOMOTOR RETARDATION, AND DISTINCTIVE FACIAL FEATURES: KDM1A
CLEFT PALATE, X-LINKED: TBX22
COCOON SYNDROME: CHUK
CODAS syndrome: LONP1
COENZYME Q10 DEFICIENCY: COQ2, COQ9, COQ8A
COENZYME Q10 DEFICIENCY, PRIMARY, 1: COQ2, COQ8A, COQ9
COENZYME Q10 DEFICIENCY, PRIMARY, 2: PDSS1
COENZYME Q10 DEFICIENCY, PRIMARY, 3: PDSS2
COENZYME Q10 DEFICIENCY, PRIMARY, 5: COQ9
COENZYME Q10 DEFICIENCY, PRIMARY, 6: COQ6
COENZYME Q10 DEFICIENCY, PRIMARY, 7: COQ4
